protein-lysine lysyltransferase activity
Escherichia coli K-12, Gene Ontology annotations

Catalysis of the reaction: D-beta-lysine + L-lysyl-[protein] + ATP = N6-((3R)-3,6-diaminohexanoyl)-L-lysyl-[protein] + AMP + diphosphate + H+n. This reaction is the addition of lysine group from one protein to a lysine residue in a second protein, producing N6-(lysyl)-L-lysine.

Identifier: GO:0052868
Parent terms: is a aminoacyltransferase activity; is a catalytic activity, acting on a protein
Aspect: molecular function
Evidence codes: IDA direct assay; IEA electronic annotation

Genes annotated directly (1):
- epmA (EF-P-lysine lysyltransferase): enables, IDA PMID:20729861; IEA
